Down Syndrome
Homo sapiens, Comparative Toxicogenomics Database

Identifier: MESH:D004314

Marker or mechanism genes (18):
- CALCA (calcitonin related polypeptide alpha): PMID 16289943
- PRDX2 (peroxiredoxin 2): PMID 11771762
- GSTM2 (glutathione S-transferase mu 2): PMID 11771762
- S100B (S100 calcium binding protein B): PMID 12888777
- DCR (Down syndrome chromosome region): OMIM 190685
- PRDX6 (peroxiredoxin 6): PMID 11771762
- NTF3 (neurotrophin 3): PMID 16289943
- MIR99A (microRNA 99a): PMID 29403643
- SOD1 (superoxide dismutase 1): PMID 11181815
- MIR155 (microRNA 155): PMID 29403643
- SLC19A1 (solute carrier family 19 member 1): PMID 16845273, 17431899
- VIP (vasoactive intestinal peptide): PMID 16289943
- MIRLET7C (microRNA let-7c): PMID 29403643
- MTHFR (methylenetetrahydrofolate reductase): PMID 16353284, 16489479, 16845273, 17431899
- CXCL8 (C-X-C motif chemokine ligand 8): PMID 16289943
- MIR802 (microRNA 802): PMID 29403643
- RCAN1 (regulator of calcineurin 1): PMID 15906378
- MIR125B2 (microRNA 125b-2): PMID 29403643
